GO term: membrane depolarization during AV node cell action potential
Species: Macaca mulatta
Database: Gene Ontology annotations
Description: The process in which AV node cardiac muscle cell membrane potential changes in the depolarizing direction from the negative resting potential towards the positive membrane potential that will be the peak of the action potential.
Identifier: GO:0086045
Synonyms: membrane depolarization during atrioventricular node cardiac muscle cell action potential; membrane depolarization during AV node cardiac muscle cell action potential
Parent terms: is a membrane depolarization during cardiac muscle cell action potential; part of AV node cell action potential
Aspect: biological process
Evidence codes: IEA electronic annotation

Genes annotated directly: involved in, IEA (4):
- CACNA1C (calcium voltage-gated channel subunit alpha1 C)
- SCN5A (sodium voltage-gated channel alpha subunit 5)
- CACNB2 (calcium voltage-gated channel auxiliary subunit beta 2)
- TRPM4 (transient receptor potential cation channel subfamily M member 4)
